Gene set: Niflumic Acid
Species: Homo sapiens
Database: Harmonizome dataset DrugBank Drug Targets
Link: http://www.drugbank.ca/drugs/DB04552
Set type: drug
Association: protein-drug associations by manual literature curation
Measurement: association by literature curation

Genes (8):
PLA2G4A, SLC16A1, PLA2G1B, SLC16A7, UGT1A9, PTGS2, CLCNKA, PTGS1
